Organism: Xenopus tropicalis
Source: Alliance of Genome Resources disease annotations
Evidence codes: IEA electronic annotation

Associated genes (1):
- LOC116408818 (parathyroid hormone 4-like): implicated via orthology, IEA based on PTH (Hsa)

Disease: familial isolated hypoparathyroidism 1
A familial isolated hypoparathyroidism that has material basis in heterozygous, homozygous, or compound heterozygous mutation in the parathyroid hormone PTH gene on chromosome 11p15.
Identifier: DOID:0061150
Synonyms: Familial Isolated Hypoparathyroidism 1; FIH1; PTH-RELATED DISORDERS
Parent terms: is a autosomal dominant disease; is a autosomal recessive disease; is a familial isolated hypoparathyroidism
